# MP_ABNORMAL_OPTIC_DISK_MORPHOLOGY

Organism: Mus musculus
Source: MSigDB 2026.2.Mm, Mammalian Phenotype Ontology

any structural anomaly of the area in the retina where all of the axons of the ganglion cells exit the retina to form the optic nerve

Members (94):
- Ahsa1 (AHA1, activator of heat shock protein ATPase 1)
- Aif1 (allograft inflammatory factor 1)
- Ap1g1 (adaptor protein complex AP-1, gamma 1 subunit)
- Arl2bp (ADP-ribosylation factor-like 2 binding protein)
- Arvcf (armadillo repeat gene deleted in velocardiofacial syndrome)
- Bach2 (BTB and CNC homology, basic leucine zipper transcription factor 2)
- Bmp4 (bone morphogenetic protein 4)
- Bmpr1b (bone morphogenetic protein receptor, type 1B)
- Cant1 (calcium activated nucleotidase 1)
- Ccdc14 (coiled-coil domain containing 14)
- Ccdc34 (coiled-coil domain containing 34)
- Cidec (cell death-inducing DFFA-like effector c)
- Cluh (clustered mitochondria homolog)
- Cnot6l (CCR4-NOT transcription complex, subunit 6-like)
- Col18a1 (collagen, type XVIII, alpha 1)
- Col1a2 (collagen, type I, alpha 2)
- Colgalt2 (collagen beta(1-O)galactosyltransferase 2)
- Dbnl (drebrin-like)
- Dnase1l2 (deoxyribonuclease 1-like 2)
- Dnm1l (dynamin 1-like)
- Dpp3 (dipeptidylpeptidase 3)
- Egln3 (egl-9 family hypoxia-inducible factor 3)
- Egr1 (early growth response 1)
- Eif3f (eukaryotic translation initiation factor 3, subunit F)
- Elp1 (elongator complex protein 1)
- Etfb (electron transferring flavoprotein, beta polypeptide)
- Fam161a (family with sequence similarity 161, member A)
- Fbn2 (fibrillin 2)
- Fezf2 (Fez family zinc finger 2)
- Fgf13 (fibroblast growth factor 13)
- Fhip2a (FHF complex subunit HOOK interacting protein 2A)
- Fkrp (fukutin related protein)
- Foxd2 (forkhead box D2)
- Gdf6 (growth differentiation factor 6)
- Ginm1 (glycoprotein integral membrane 1)
- Gtf2ird1 (general transcription factor II I repeat domain-containing 1)
- Gulo (gulonolactone (L-) oxidase)
- Hmcn1 (hemicentin 1)
- Inhbb (inhibin beta-B)
- Ints15 (integrator complex subunit 15)
- Ipo8 (importin 8)
- Ism1 (isthmin 1, angiogenesis inhibitor)
- Lmna (lamin A)
- Lpp (LIM domain containing preferred translocation partner in lipoma)
- Mab21l1 (mab-21-like 1)
- Mapkapk2 (MAP kinase-activated protein kinase 2)
- Mettl23 (methyltransferase like 23)
- Mettl5 (methyltransferase 5, N6-adenosine)
- Mterf4 (mitochondrial transcription termination factor 4)
- Nbas (neuroblastoma amplified sequence)
- Nos1ap (nitric oxide synthase 1 (neuronal) adaptor protein)
- Nub1 (negative regulator of ubiquitin-like proteins 1)
- Nxn (nucleoredoxin)
- Opa1 (OPA1, mitochondrial dynamin like GTPase)
- Pard3 (par-3 family cell polarity regulator)
- Pax2 (paired box 2)
- Pcif1 (phosphorylated CTD interacting factor 1)
- Pde6b (phosphodiesterase 6B, cGMP, rod receptor, beta polypeptide)
- Pepd (peptidase D)
- Pitx2 (paired-like homeodomain transcription factor 2)
- Plekhm1 (pleckstrin homology and RUN domain containing M1)
- Plxna4 (plexin A4)
- Ppfia2 (protein tyrosine phosphatase, receptor type, f polypeptide (PTPRF), interacting protein (liprin), alpha 2)
- Prdm5 (PR domain containing 5)
- Rab3gap2 (RAB3 GTPase activating protein subunit 2)
- Rabgap1 (RAB GTPase activating protein 1)
- Rcc2 (regulator of chromosome condensation 2)
- Rnps1 (RNA binding protein with serine rich domain 1)
- Rph3a (rabphilin 3A)
- Rxfp2 (relaxin/insulin-like family peptide receptor 2)
- Rxra (retinoid X receptor alpha)
- Sec14l4 (SEC14-like lipid binding 4)
- Sesn1 (sestrin 1)
- Sh3rf1 (SH3 domain containing ring finger 1)
- Slc29a4 (solute carrier family 29 (nucleoside transporters), member 4)
- Slc7a11 (solute carrier family 7 (cationic amino acid transporter, y+ system), member 11)
- Smoc1 (SPARC related modular calcium binding 1)
- Sox2 (SRY (sex determining region Y)-box 2)
- Spin1 (spindlin 1)
- Sptlc3 (serine palmitoyltransferase, long chain base subunit 3)
- Sra1 (steroid receptor RNA activator 1)
- Stoml1 (stomatin-like 1)
- Stx5a (syntaxin 5A)
- Syt8 (synaptotagmin VIII)
- Tbcel (tubulin folding cofactor E-like)
- Tfap2b (transcription factor AP-2 beta)
- Tfb1m (transcription factor B1, mitochondrial)
- Tmeff2 (transmembrane protein with EGF-like and two follistatin-like domains 2)
- Tube1 (tubulin, epsilon 1)
- Zbtb16 (zinc finger and BTB domain containing 16)
- Zfp329 (zinc finger protein 329)
- Zfp503 (zinc finger protein 503)
- Zfp69 (zinc finger protein 69)
- Zfp930 (zinc finger protein 930)

Exact source: MP:0008259
